Gene set: FSCN1
Species: Homo sapiens
Database: Harmonizome dataset Pathway Commons Protein-Protein Interactions
Description: fascin actin-bundling protein 1. This gene encodes a member of the fascin family of actin-binding proteins. Fascin proteins organize F-actin into parallel bundles, and are required for the formation of actin-based cellular protrusions. The encoded protein plays a critical role in cell migration, motility, adhesion and cellular interactions. Expression of this gene is known to be regulated by several microRNAs, and overexpression of this gene may play a role in the metastasis of multiple types of cancer by increasing cell motility. Expression of this gene is also a marker for Reed-Sternberg cells in Hodgkin's lymphoma. A pseudogene of this gene is located on the long arm of chromosome 15. [provided by RefSeq, Sep 2011] (NCBI Entrez Gene Database, 6624)
Link: http://www.ncbi.nlm.nih.gov/gene/6624
Set type: interacting protein
Association: protein-protein associations from low-throughput or high-throughput protein-protein interaction data
Measurement: association by data aggregation

Genes (1089):
AARS1, ABCE1, ABCF1, ABLIM1, ABLIM3, ACACA, ACADVL, ACAT1, ACLY, ACO2, ACOT13, ACP1, ACSM3, ACTA1, ACTA2, ACTB, ACTBL2, ACTC1, ACTG1, ACTG2, ACTN1, ACTN4, ACTR2, ACTR3, ACTR6,
ADAMTSL4, AFDN, AGFG1, AHCY, AHNAK, AHSG, AIFM1, AIMP2, AK2, AKR1C1, AKR7A2, ALB, ALDH18A1, ALDH1B1, ALDOA, ALYREF, ANGPT2, ANKAR, ANKHD1, ANKRD17, ANP32B, ANXA1, ANXA2, ANXA3, ANXA5,
ANXA6, AP2A1, AP2A2, AP2B1, AP2M1, AP2S1, APMAP, APOBEC3C, APOE, APRT, ARAP1, ARCN1, ARF1, ARF4, ARF5, ARF6, ARHGEF1, ARL2, ARPC1A, ARPC2, ARPC3, ARPC4, ARPC5, ASNS, ASPH,
ATAD3A, ATF2, ATP1A1, ATP2A2, ATP2A3, ATP5F1A, ATP5F1B, ATP5F1C, ATP5ME, ATP5PO, ATP6V1B2, ATP6V1G2, ATXN2L, BAG2, BAG6, BASP1, BCAP31, BCLAF1, BLVRB, BMP2K, BOLA2, BPNT1, BROX, BSG, BUB3,
BYSL, BZW2, C1QBP, CAB39, CACYBP, CAD, CALB1, CALCOCO2, CALM1, CALR, CALU, CAMK2D, CAND1, CANX, CAP1, CAPN1, CAPNS1, CAPRIN1, CAPZA1, CAPZA2, CAPZB, CBL, CBLB, CBR1, CBX3,
CCAR1, CCM2L, CCT2, CCT3, CCT4, CCT5, CCT6A, CCT7, CCT8, CD2AP, CD44, CD59, CDIPT, CDK1, CDK2, CELF2, CEP290, CFL1, CFL2, CFLAR, CHCHD3, CHD4, CHMP2A, CHMP4B, CIRBP,
CKAP5, CKB, CKM, CKMT1A, CLIC1, CLIC2, CLIC5, CLNS1A, CLTA, CLTB, CLTC, CNBP, CNN2, CNOT1, CNTNAP2, COASY, COLGALT1, COMT, COPA, COPB1, COPE, CORO1B, CORO1C, CPLX1, CPNE1,
CPSF6, CPSF7, CRISPLD2, CRKL, CS, CSE1L, CSNK1A1, CSNK1A1L, CSNK2A1, CSNK2B, CTNNB1, CTNND1, CTSD, CTSH, CTTN, CYC1, CYCS, DAB2, DAPK3, DARS1, DAZAP1, DBN1, DCD, DDAH1, DDOST,
DDX1, DDX17, DDX18, DDX21, DDX39B, DDX3X, DDX42, DDX47, DDX5, DDX6, DECR1, DES, DHX15, DHX16, DHX30, DHX9, DIAPH1, DIMT1, DLD, DLST, DNAJA1, DNAJA2, DNAJB1, DNAJB9, DNAJC7,
DNM1, DNM2, DNMT1, DPYSL2, DRC4, DRG1, DSG1, DSP, DST, DTD1, DUT, DYNC1H1, DYNLL1, EBNA1BP2, ECH1, ECPAS, EDC4, EDIL3, EEF1A1, EEF1B2, EEF1D, EEF1E1, EEF1G, EEF2, EFTUD2,
EGFR, EIF1B, EIF2S1, EIF2S3, EIF3A, EIF3B, EIF3C, EIF3D, EIF3E, EIF3F, EIF3I, EIF3K, EIF3L, EIF4A1, EIF4A3, EIF4E, EIF4G1, EIF4G2, EIF4H, EIF5, EIF5A, EIF5B, EIF6, ELAVL1, ELF3,
EMD, EMG1, ENO1, ENO3, EPB41, EPN1, EPPK1, EPRS1, EPS15, EPS15L1, ERC2, ERLIN1, ERLIN2, ERO1A, ERP29, ESD, ESYT1, ESYT2, ETF1, EXOC1, EXOC4, FAN1, FANCD2, FANCG, FANCI,
FAR1, FARSB, FASN, FAU, FBL, FBXO2, FDFT1, FEN1, FERMT3, FH, FKBP4, FLG2, FLII, FLNA, FLNB, FLNC, FLOT1, FLOT2, FN1, FTSJ1, FUBP1, FUBP3, FUS, FYCO1, G3BP1,
G6PD, GALE, GALK1, GANAB, GAPDH, GAR1, GART, GCN1, GDI1, GDI2, GEMIN2, GEMIN4, GH1, GLRX3, GLS, GLUD1, GLUD2, GMFB, GMPS, GNAI1, GNAI3, GNAS, GNB1, GNB1L, GNB2,
GOLGA7, GP1BB, GPC4, GRB10, GRB2, GRPEL1, GRWD1, GSN, GSTK1, GSTM1, GSTM3, GSTO1, GSTP1, GTF2B, GTPBP4, GUK1, H1-10, H1-4, H1-5, H2AC1, H2AC19, H2AZ2, H2BC11, H2BC12L, H2BC13,
H2BC9, H3-4, H3C2, H4C6, HADHA, HADHB, HBA2, HBE1, HBG1, HBG2, HBZ, HDAC1, HEATR1, HIP1, HIP1R, HIRIP3, HK1, HK2, HLA-B, HMGA1, HMGB1, HMGB2, HNRNPA0, HNRNPA1, HNRNPA2B1,
HNRNPA3, HNRNPAB, HNRNPC, HNRNPD, HNRNPDL, HNRNPF, HNRNPH1, HNRNPH2, HNRNPH3, HNRNPK, HNRNPL, HNRNPM, HNRNPR, HNRNPU, HP1BP3, HRNR, HSD17B10, HSP90AA1, HSP90AB1, HSP90B1, HSPA1B, HSPA1L, HSPA5, HSPA6, HSPA8,
HSPA9, HSPB1, HSPD1, HSPE1, HSPG2, HSPH1, HTRA1, IARS1, IDI1, IGF2BP1, IGF2BP2, IGF2BP3, IGF2R, IGHG1, ILF2, ILF3, ILK, IMMT, IMPDH2, INPPL1, IPO4, IPO5, IPO7, IQCB1, IQGAP1,
IQGAP3, IST1, ITGA11, ITGA2, ITGA4, ITGA5, ITGAV, ITGB1, ITGB4, ITPR3, ITSN2, KANK2, KARS1, KHSRP, KIDINS220, KIF2C, KPNA2, KPNB1, KRT1, KRT10, KRT16, KRT17, KRT18, KRT19, KRT2,
KRT31, KRT5, KRT6A, KRT7, KRT8, KRT9, LARP1, LARS1, LASP1, LCP1, LDHA, LDHAL6A, LDHB, LGALS1, LIMA1, LMNA, LMNB1, LMO7, LONP1, LOX, LPCAT2, LRBA, LRPPRC, LRRC59, LRRFIP2,
LSM12, LSM3, LTN1, LUC7L2, LUZP1, LYPLA1, LYPLA2, MACF1, MACROD1, MACROH2A1, MAG, MAP1B, MAP4, MAPK1, MAPK7, MAPK8IP2, MAPRE1, MARCKS, MARS1, MATR3, MBNL1, MCM2, MCM3, MCM4, MCM5,
MCM6, MCM7, MDH1, MDH2, MDN1, MEMO1, MIF, MISP, MLH1, MPP1, MPRIP, MRPL13, MRPL16, MRPL19, MRPL43, MRPS23, MRPS28, MRPS34, MRPS6, MRTO4, MSI2, MSN, MSR1, MTHFD1, MTREX,
MYBBP1A, MYDGF, MYH10, MYH14, MYH9, MYL12A, MYL12B, MYL4, MYL6, MYO10, MYO18A, MYO1A, MYO1B, MYO1C, MYO3B, MYO6, NAA15, NAA38, NACA, NAP1L1, NAPA, NAPG, NARS1, NAT10, NCBP1,
NDE1, NDEL1, NDUFA2, NDUFA5, NDUFA9, NDUFS1, NDUFS3, NDUFV2, NECAP2, NEFM, NEXN, NGFR, NHP2, NME2P1, NONO, NOP56, NOP58, NPM1, NQO1, NSUN2, NTPCR, NUCLEOLIN, NUDC, NUDT21, NUDT3,
NUP155, NUP188, NUP205, NUP210, NUP214, NUP93, OAT, OLA1, OXCT1, P4HB, PA2G4, PABPC1, PABPC4, PAFAH1B1, PAFAH1B2, PAFAH1B3, PAICS, PARP1, PAWR, PCBP1, PCBP2, PCM1, PCMT1, PCNA, PCP4,
PCP4L1, PDAP1, PDCD10, PDCD5, PDCD6, PDCD6IP, PDHA1, PDHB, PDIA3, PDIA4, PDIA6, PDLIM5, PDLIM7, PEA15, PEBP1, PELP1, PES1, PFDN2, PFKL, PFKP, PFN1, PGAM1, PGAM5, PGD, PGK1,
PHB1, PHB2, PHF5A, PHGDH, PI4KA, PICALM, PIK3R2, PIN1, PKM, PLEC, PLS3, PLXNB3, PMS1, PMS2, PMVK, PNP, POLR1C, POLR2C, PPA1, PPIA, PPIB, PPID, PPIF, PPIH, PPIL1,
PPP1CA, PPP1CB, PPP1CC, PPP1R12A, PPP1R18, PPP1R9B, PPP2CA, PPP2R1A, PPP3CA, PPP3R1, PPP6R3, PPT1, PRDX1, PRDX2, PRDX3, PRDX5, PRDX6, PRKAB1, PRKCA, PRKCB, PRKCD, PRKDC, PRMT1, PRMT5, PRPF19,
PRPF3, PRPF4, PRPF8, PRPS2, PRRC2C, PSMA1, PSMA2, PSMA3, PSMA4, PSMA5, PSMA6, PSMA7, PSMB1, PSMB2, PSMB3, PSMB5, PSMB6, PSMB7, PSMC5, PSMC6, PSMD11, PSMD12, PSMD13, PSMD2, PSMD3,
PSMD9, PSME3, PSMG1, PSMG2, PTBP1, PTGES3, PTPN1, PTPN11, PTPN23, PUF60, PUM1, PYCR1, PYCR2, QARS, QDPR, QKI, RAB10, RAB11A, RAB11B, RAB14, RAB1A, RAB2A, RAB2B, RAB35, RAB3C,
RAB5C, RAB7A, RAC1, RAC2, RACGAP1, RACK1, RAE1, RAI14, RALY, RAN, RANBP1, RAP1B, RAP2B, RARS1, RAVER1, RBBP4, RBBP7, RBM12, RBM14, RBM3, RBM4, RBMX, RCC1, RCC2, RCN2,
RFC3, RFC4, RHOC, RNH1, RPA1, RPA2, RPL10, RPL10A, RPL11, RPL12, RPL13, RPL13A, RPL14, RPL15, RPL17, RPL18, RPL18A, RPL19, RPL21, RPL22, RPL23, RPL23A, RPL24, RPL26, RPL27,
RPL27A, RPL28, RPL29, RPL3, RPL30, RPL31, RPL32, RPL35, RPL35A, RPL36, RPL38, RPL4, RPL5, RPL6, RPL7, RPL7A, RPL8, RPLP0, RPLP2, RPN1, RPS10, RPS11, RPS13, RPS14, RPS15,
RPS15A, RPS16, RPS18, RPS19, RPS2, RPS20, RPS21, RPS23, RPS24, RPS25, RPS26, RPS27, RPS28, RPS3, RPS3A, RPS4X, RPS5, RPS6, RPS7, RPS8, RPS9, RPSA, RRBP1, RSL1D1, RSU1,
RTCB, RTN4, RTRAF, RUVBL1, RUVBL2, S100A10, S100A11, S100A2, S100A6, S100A7, S100A8, SAFB2, SAR1A, SAR1B, SART3, SASS6, SCAP, SCIN, SCRIB, SDCBP, SDHA, SDHB, SEC16A, SEC22B, SEC23B,
SEC24C, SEC31A, SEC61B, SEPTIN11, SEPTIN2, SEPTIN7, SEPTIN9, SERPINH1, SET, SF1, SF3A3, SF3B1, SF3B3, SFN, SFPQ, SFXN1, SGK1, SGPL1, SH3BGRL2, SHC1, SHMT2, SIPA1, SIRT7, SKP1, SLC25A1,
SLC25A12, SLC25A13, SLC25A3, SLC25A4, SLC25A5, SLC2A1, SLC3A2, SLC5A3, SLIRP, SMAP2, SMARCA4, SMARCA5, SMCHD1, SMN2, SMU1, SNAP23, SNAP29, SND1, SNRNP200, SNRNP70, SNRPA, SNRPA1, SNRPB, SNRPD1, SNRPD2,
SNRPD3, SNRPE, SNRPF, SNU13, SNX3, SOS1, SPATA24, SPECC1, SPECC1L, SPTAN1, SPTBN1, SQOR, SRI, SRM, SRP14, SRP9, SRSF1, SRSF10, SRSF3, SRSF6, SRSF9, SSB, SSBP1, SSRP1, ST13,
STAT5B, STIP1, STMN1, STOM, STON2, STRAP, STX4, STXBP1, STXBP3, SUB1, SUMO2, SUPT5H, SVIL, SVOPL, SYK, SYN2, SYNCRIP, SYNPO, TACSTD2, TAGLN2, TALDO1, TAOK2, TARDBP, TARS1, TBC1D15,
TCERG1, TCP1, TFAM, TFE3, TFRC, TGM2, THBS1, THOC2, THRAP3, TIA1, TIAL1, TIMM9, TK1, TKT, TLN1, TMED10, TMOD3, TMPO, TMX1, TNIK, TNPO1, TOMM34, TOP1, TOP2A, TPI1,
TPM1, TPM2, TPM3, TPM4, TPR, TRAF6, TRAP1, TRAPPC3, TRIM21, TRIM28, TTC9C, TTLL12, TUBA1A, TUBA1B, TUBA1C, TUBA4A, TUBA4B, TUBB, TUBB2A, TUBB3, TUBB4B, TUBB6, TUBB8, TUFM, TWF2,
TXN, TXNDC5, TYMS, U2AF1, U2AF2, UACA, UBAP2L, UBB, UBC, UBE2K, UBE2L3, UBE2M, UBE2N, UBE2V1, UBE3B, UBL5, UBR4, UCHL1, UCK2, UGDH, UPF1, UQCRC1, UQCRC2, USP15, USP39,
UTP18, VAMP2, VAMP8, VAPA, VARS1, VASP, VAV2, VAV3, VCAM1, VCL, VCP, VDAC1, VDAC2, VDAC3, VHL, VIM, VPS26A, VPS28, VPS35, VTA1, WDR1, WDR36, XPO1, XPO5, XPOT,
XRCC5, XRCC6, YARS1, YBX1, YES1, YTHDF2, YWHAB, YWHAE, YWHAG, YWHAH, YWHAQ, YWHAZ, ZW10, ZYX
